GPRC5C
Homo sapiens, Harmonizome dataset Pathway Commons Protein-Protein Interactions

G protein-coupled receptor, class C, group 5, member C. The protein encoded by this gene is a member of the type 3 G protein-coupled receptor family. Members of this superfamily are characterized by a signature 7-transmembrane domain motif. The specific function of this protein is unknown; however, this protein may mediate the cellular effects of retinoic acid on the G protein signal transduction cascade. Two transcript variants encoding different isoforms have been found for this gene. [provided by RefSeq, Jul 2008] (NCBI Entrez Gene Database, 55890)

Link: http://www.ncbi.nlm.nih.gov/gene/55890
Set type: interacting protein
Association: protein-protein associations from low-throughput or high-throughput protein-protein interaction data
Measurement: association by data aggregation

Genes (4):
UBC, OLA1, ZNF277, ABHD16A
